Disease: erythrokeratodermia variabilis et progressiva 4
Species: Homo sapiens
Database: GenCC gene-disease validity submissions
Identifier: MONDO:0033014

Genes (1):
- KDSR (3-ketodihydrosphingosine reductase): definitive (autosomal recessive, ClinGen) PMID:15328338 PMID:28575652; strong (autosomal recessive, Genomics England PanelApp); strong (autosomal recessive, Labcorp Genetics (formerly Invitae)) PMID:28575652 PMID:28774589; limited (autosomal recessive, G2P) PMID:30467204; 1 more
